Organism: Arabidopsis thaliana
Source: AGRIS AtRegNet (part 3 of 4)

DAP-seq targets, PMID 27203113, continued:
AT3G15480, AT4G13720, PGA4, FLA1, AT2G35030, AT5G16030, AT2G25390, CB5-D, LPP3, CSD2, AT5G65220, AT1G78940, AT5G56700, EXL2, CXE17, AT1G79720, PLL1, AT1G01240, AT4G00530, AT5G10740, AT4G22560, AT1G03280, AT1G50130, AT4G03340, KAN2,
AT2G26690, ATO, RPT1A, CAP1, AT1G76670, CYCD2;1, AT5G46990, AT2G14115, AT5G61090, AT5G11570, AT4G33780, AT2G14220, AT3G17100, NRT1.1, AT3G59130, ALDH5F1, AT4G15165, AT5G38037, AT5G62580, HO3, AT1G33970, HOL1, AT3G17380, AT4G35140, AT5G61970,
WRKY31, AT3G60370, LAX2, AT3G27250, AT1G21590, GTR2, MSH5, AT3G08762, HPL1, AT5G01280, AT3G55410, CRU2, TLL1, PUB4, CYP715A1, AT4G22110, ST2A, UGP3, TRFL9, AT5G38565, AT5G66211, AT3G13610, AT2G44770, ATLP-1, AT3G02750,
AT2G28625, AT5G58000, AT3G43825, COL5, AT3G07870, AT1G71810, AT5G42860, CPZ, ZAT11, AT4G01400, CAX7, AT1G71528, AT3G01516, PR1, AT3G06670, AT5G20870, STN1, AT4G20200, CYP71B6, AT5G25415, AT1G02228, COL9, ABCB1, AT4G19570, MED31,
CLPP5, BEH2, AT3G26990, AT5G41130, CYP81D5, Lhca6, AT1G64620, CPK7, ICME-LIKE2, AT1G74490, AT2G05715, LSU3, AFH14, AT4G26340, AT4G38215, AT2G41705, AT3G55520, CRT1, AT4G35840, AT5G57785, AGL66, GulLO3, EDA32, AT3G48235, GRH1,
AT1G09650, DUR3, AT2G28315, AT4G23080, AT3G11590, AT1G53080, MBD12, AT1G74250, PDV1, AT2G01130, RCF3, SUP, AT4G16660, AT5G46070, AT5G13200, AT5G27950, AT2G02600, AT4G15450, ATS1, RDUF1, AT2G41445, AT1G22520, AT3G45840, AT1G35250, TCP3,
PLP4, AT1G71870, MIR426, NAC025, EDA34, AT4G02660, LUP2, SUT4, KCS19, PSBW, AT2G02400, AT2G42955, AT3G15909, AT3G49810, AT5G12350, AT2G17500, PAP25, AT1G05340, AT2G25530, FLS2, AT4G24760, DSK2, AT5G65960, AT1G70880, AT4G17140,
AT5G11490, PRAF1, AT3G47370, AT4G27870, AT5G59940, AT1G76360, ARAD2, VLN1, GPAT7, MIR399c, AT5G07870, AT1G68440, AT2G10040, AT2G38905, CRK37, AT1G68820, PRA8, AT5G59100, AT1G64370, AT5G15190, AT5G02550, AT5G66440, AT5G20030, AT3G08670, AT2G04120,
LOX3, AT2G27610, AT1G67900, LNO1, AT1G54035, RPL4, AT3G53670, AT1G77280, AT3G47040, PAB3, AT1G27671, XW6, UBC18, AT5G41774, AT4G35680, EMB3141, AT2G27310, SS1, AT2G47610, PTF1, AT3G22560, AT1G14930, AT5G41120, AT4G10690, REM1,
AT4G34540, AT3G10405, AT1G68400, AT5G59530, AT5G65100, HSC70-1, AT4G25260, AT1G14960, AT1G23660, RAP2.4, AT5G05400, KCS6, AT1G10682, TET12, AT3G61290, ACBP5, MAPKKK21, BKI1, AT2G42100, AT2G28200, AT5G05250, AT3G08570, AT3G51950, AT1G63610, AT2G18670,
AT3G06280, AT3G07090, AT3G56210, AT5G04250, AT5G63168, AT4G39780, AT5G61620, AT3G59500, AT3G58640, AT5G55960, AT1G27200, AT3G14880, HEN4, BHLH92, AT2G18420, AK-HSDH I, AT1G10890, AT5G65620, MAPKKK13, AT5G62420, AT1G21770, FTSH6, AT2G03770, PDF1, TS1,
AT1G58235, AT3G26720, AT5G44568, AT1G55360, DHAR1, ETG1, AT4G16935, AT1G80530, RLP29, AT5G35200, AT5G45210, AT1G67792, AT5G10020, HXK1, AT2G17150, AT2G32110, AT4G30470, AT5G02420, AT2G28600, AT3G01430, LIG6, ABCC7, AT5G67510, AT3G43280, AT2G26450,
ILR2, AT3G47800, OCT4, AT4G14610, AT1G47400, AT4G37710, RNL, AT4G22650, iqd33, AT1G78450, ABR1, AGP7, AT1G36060, LSH2, AT5G06830, AT3G42150, ZFN2, ADPG1, UGT84A1, AT2G47960, AT5G38590, AT4G16750, AT5G49770, XDH2, AT1G68140,
HOT5, AT1G35510, AT1G76870, AT5G10770, AT1G21320, CLC-B, AT3G55573, AT4G30040, AT2G43120, NDL1, AT5G10420, AT1G51175, AT5G05965, NGA4, AT4G24973, LCR61, AT3G22150, PCL1, SESA1, NAC042, AT4G13160, CRLK1, PCS2, AT3G11390, AT3G44400,
APG10, AT2G22802, AT1G24140, AT1G46552, NYC1, NF-YA3, AT3G44380, AT5G48605, TTL, PPC2, NAGK, AT5G01670, AT2G40113, AT2G17070, AGL86, AT5G05113, BEN1, AT2G02870, AXS1, AT2G32850, AT1G15430, AT3G13672, AT2G35208, COL2, TPR1,
AOS, AT3G11320, AT3G56060, AT2G18530, AT4G13820, PDK, ZML1, AT4G33550, GATA19, AT1G55440, AT2G46780, AT2G38160, CHX2, AT4G01410, YUC11, ACS9, RRP41, AT3G24490, AT3G60200, MYB25, ETP1, KEA3, AT1G33330, AT4G37240, AT2G37580,
LEA7, DIN9, AT4G17830, AIRP2, AT5G65990, PYL1, AT3G22142, AT1G09750, PHYA, EMB1135, AT4G37510, AT5G44220, AT5G16420, ATL3, AT2G34357, RL5, AT3G56140, AT2G25360, AT5G23890, RLP38, BAG5, AGD13, UPB1, AT4G05250, TIFY7,
MYC2, PSK5, AT1G10140, AT5G16990, MYB32, AT4G21926, ECT6, ARLA1C, AT5G43770, AT1G67280, GA20OX1, VIM3, AT2G39630, AT4G36820, APX3, WSD1, AT5G37620, ARF1, WRKY19, GBSS1, AT5G35526, BUB3.1, AT3G23330, RIN4, AT1G75620,
EIL1, AT1G15200, UNE1, AT3G22800, MIR172a, AT3G58900, AT5G57710, AT5G12110, AT2G05770, BEL1, AT2G02750, TBL41, AT4G28811, SLK1, AGP17, GRP23, JMJD5, DEL3, AGL91, AT3G17350, BSL1, AT5G10760, AT3G03150, AT1G22190, AT2G37650,
ACA1, LTP2, IAA30, SKIP1, UGT71B5, EMB3127, CAD1, AT5G07340, AT2G22590, AT5G35530, AT2G27390, RSH2, AT3G22490, PYR1, AT1G29660, AT5G01335, TCP9, AT1G64290, AT3G21770, AT1G73920, AT1G30640, GH9C1, scpl50, AT5G41560, AT3G12900,
AT3G02890, AT3G29120, QWRF8, AT1G19930, AT1G48100, AT4G02760, AT3G27350, AT1G27461, AT4G38340, AT1G72660, AT1G65570, AT3G13680, AT3G17890, AT2G06840, DYL1, LCB1, AT5G19730, GDH1, RPL15, AT2G39580, AGL67, AT2G44710, AT1G32410, BXL3, LGT9,
RBL2, AT1G28020, AT3G07690, AT1G33590, AT2G30945, UKL4, AT1G36690, MCT1, AT5G43560, AT5G28570, HSFB3, AT1G06930, AT1G31940, RFC3, GH9B15, AT2G14590, AGO4, AT1G73430, ATH9, SMT2, HB-12, AT4G39290, AT1G75530, AT1G25460, AT4G34880,
PIP1B, AT1G02550, AT3G63070, AT4G39952, EPF2, AT4G12840, STR18, AT4G12770, AT3G12860, AT4G11160, SPT, AT3G18460, TAF2, PUM16, AT2G40116, ATRER1A, AT1G65483, SYTD, AT5G07260, AT4G17587, GlcNAc1pUT1, AT3G51110, AT5G21105, LpxK, AT1G11280,
AT4G20362, AT5G43830, ARF3, CYP82F1, MEE34, AT1G20150, AT3G10974, AT5G40270, AT1G63240, AT5G28580, AT3G13980, AT5G21940, AT5G53940, AAE5, HSFB2A, KINESIN-12B, AT5G59930, EIN3, AT3G44370, AT5G49690, AT1G24650, LACS9, AT3G15251, MIR395e, AT3G07320,
AT5G38400, AT3G17050, AT1G79640, AT3G54460, ZIP5, AT1G63855, TIM17-3, AT3G03680, MPK10, PAO3, AT2G36040, AT3G09595, MKK9, ABCA4, PKP-BETA1, SPS1F, LBD41, AT2G37435, SHH1, AT4G32030, HIT1, SULTR1;2, AT1G70010, ABCF2, AT2G05780,
AT5G35090, AT1G64500, PMT5, AT1G35570, A/N-InvB, AT1G17910, MEE44, AT4G16155, AT4G28670, AT4G39195, AT2G35070, AT1G04830, KCS1, arpc2b, AT4G37895, CBL9, PHB, FER1, AT3G23470, ERF7, WRKY28, AT1G33170, PIP1C, AT5G40810, PRL1,
AT5G44005, AT1G79420, VTC2, AT3G25795, GLR2.4, AT1G53100, AT5G45410, AT3G15220, LPAT4, AT1G47970, AT3G26950, AT5G35930, BBX16, AT5G16120, SDG29, AT1G77780, HESO1, AT5G24870, AT2G24860, GATL6, RBOHD, AT5G20500, AT2G35430, AGL93, TAF6B,
EXO70C2, AT1G20015, BGAL1, MPK9, AT5G45905, AT1G08280, PnsB4, BOB1, CRR42, AT1G22010, NF-YB3, CYP707A1, AT4G35070, SIG4, AT3G22070, AT1G24060, BAG6, AT1G02040, GAPCP-1, AT5G52055, AT1G16510, AT1G10720, CRK30, RKL1, COR413IM1,
AT2G45670, AT4G30540, AIB, AT5G03620, AT3G27886, RSH4, AT3G16280, RBP31, BBD1, AT1G12130, AT3G11620, AT5G35926, AT1G74929, ftsh7, AT5G53440, AT4G32820, AT5G04310, AT3G42047, AT1G07220, NUDX19, AT3G33575, AT1G10090, AT4G10414, AT2G28710, CBF1,
AT1G13230, DAR7, AT4G25790, SBPASE, AT3G56810, AT5G55840, AT1G35370, AT4G33980, AT5G42591, UBP4, AT1G54870, SEP1, GTL1, AT1G78860, AT2G31390, AT4G01671, PUM24, SFH12, NF-YA8, ACC2, MAT3, AT2G46420, RACK1B_AT, AT2G16610, GNA1,
FUT3, AT1G54950, PRPL35, AT3G53630, UCN, AT5G45670, AT2G38520, AT1G65120, AT2G04590, AT2G36160, LCR30, AT2G41391, AT1G06830, TFIIS, AT1G17350, AT5G59360, AT5G16250, AT5G11990, AT3G26445, ULI3, AT1G71695, CAM8, AT1G24733, RLP36, PDLP7,
AT1G61910, AT4G17000, AT5G38060, NAC007, PES2, AT2G43870, DREB26, AT3G55180, NADK1, AT4G11300, AT5G27990, CAB3, AT1G07170, PGAZAT, KIN2, AT5G66910, AT5G66053, AT3G24120, SCE1, AT4G02090, AT1G61740, AT1G31960, SYP124, AT4G14900, AT1G55770,
AT3G58700, AT3G20015, AT5G13240, AT2G47870, CYSD1, AT4G10510, MKK10, BIA1, BGAL12, AT2G31985, FBH4, MYB26, MIR168b, STY46, AT4G38710, NAC6, AT3G19184, AT4G22290, AT1G80250, AT1G51915, MYB66, AT4G32860, RHM1, AT3G15180, AT4G10940,
BSK6, BAM3, AT1G65110, HCS1, AT3G49270, AT4G08134, AT2G23880, AT2G05290, WRKY51, NUDX14, AT1G24068, AT1G65900, ATA27, AT1G49840, MIM, AT3G56370, TRX1, AT1G34770, AT4G14160, RSZ21, AT5G55040, AT2G20720, AT1G79100, AT4G36180, MYB122,
NET1C, AT1G61620, AT1G77500, AT1G49210, AT4G10730, SCAR4, AT1G30795, SPL7, AT5G14440, PRA7, AT1G34500, XPL1, AT3G44264, ATCSLA15, RHL41, EDF3, AT5G51055, BPC6, LPAT2, OVA6, AT4G30310, AT5G28526, PTAC16, AT4G08151, AT5G38830,
AT3G44326, AT2G36090, AT1G24388, WOX1, AT1G21530, AT3G02160, AT3G14840, AT3G49490, AT1G72060, CYCB1;4, CHY1, CYP81D2, AT5G14350, AT2G42350, SRF6, IAA20, AT5G22620, SMO2-2, LAS, CYP710A2, AT3G22510, AT1G07476, MEE26, ZF2, AT5G54360,
AT4G16162, AT1G67010, AT4G01930, EM1, AT4G05360, AT4G21903, AT4G19460, AT3G24250, TINY2, PEPR2, MIR399d, AT1G44608, MTM2, AT3G13350, ML4, AGL77, AT3G50860, AT3G49832, AT2G10530, AT5G03250, AT3G28010, AT3G57620, WAKL7, AT5G64230, DAZ2,
AT1G72540, FMO1, AT1G75800, TLP7, AT5G07020, ZIP2, ABCG30, AT3G59450, MIR826a, AT5G49440, BLH2, AT1G16550, AT5G16140, AT3G59120, ACR5, AT5G01849, MSRB7, PSK6, AT3G55840, AT1G62410, AT3G46020, AT1G67360, HAC1, AT3G60990, AT4G11670,
DMC1, AT4G25386, PAT1, AT1G04660, DAG1, AT3G62110, AT1G33950, AT2G15690, TTN5, PSRP3/1, AT5G18970, AT1G19110, LCR47, AT1G33102, ATATH8, HB24, IBR5, AT2G41990, SVR3, AUG2, AT3G03770, DGK6, emb1507, AT2G24280, PBB2,
AT2G23450, AT4G07666, PHYLLO, HB23, AT3G25510, CBSX4, AT4G04200, GH9B1, AT4G32090, GATA26, TSC10B, OTC, AT2G03380, ATXR5, MIR164a, AT4G32020, GolS5, PAB8, AT5G27095, UCL1, AT4G02465, AT1G52130, CYP72A10, DER1, PPa5,
AT3G06750, AT4G24700, AOP3, AT4G10925, TGA4, AT2G43390, AT4G31200, AT2G33440, PREP1, AT1G71840, AT1G22660, scpl39, AT4G03437, TIFY10B, AT5G22890, REF6, AT5G56990, AT5G15995, AT1G19490, AT5G42200, ECA3, AT4G16146, ArRABA1h, TBL35, AT3G59890,
AT5G07810, NAD-ME2, ABCB18, AT5G51790, MAPKKK16, AT4G21930, ACP1, AT4G20220, TGA9, AT3G20340, AT4G08953, AT1G70550, MLO11, BOR5, NUC-L1, AT4G22230, IDD1, AT3G58230, UGT85A3, LCR43, AT2G39130, ASF1B, LCR69, AT1G79570, NFXL1,
CYP735A1, NUDX15, CYCP3;2, AT3G59730, CINV2, MMP, AT5G04980, AT4G28330, AT5G42635, MEE53, AT1G50880, AT3G43291, AT5G50801, AT2G32415, AT2G02680, CSLD5, AT5G10235, AT1G63720, PPa4, AT2G27330, AT3G15280, GOX2, AT5G54880, AT1G11800, AT4G19380,
AT1G27240, AT1G12320, ATG12A, AT1G26730, AT4G24480, CDC27a, SDR4, AT1G14940, YUC2, MIR396b, LPP4, AT1G33450, GCS1, DJ1D, AT4G26790, AT3G53550, AT3G10260, SIR, MYB41, AT4G06646, AT5G55530, AT4G22217, GC6, PAC, AT5G23903,
UMAMIT23, AT2G44200, AT3G45720, AT4G21570, SKP2B, AT2G14878, AT3G49210, AT4G35870, PUP4, AT2G31290, WRKY35, AT3G06665, AT4G04940, AT3G09375, HCAR, AT1G42430, IBS1, AT3G03270, IBR3, AT5G35300, AT5G67390, PSBQA, AT1G68620, MIR850, AT5G08350,
NUDX25, AT1G51520, PUM14, AT2G25260, ATAB2, PAP8, AT3G07000, CYP81F2, AT1G29490, PIP2E, AT2G35765, AT2G20500, AT4G25890, AT1G13750, PYL5, AT5G03837, BT4, AT1G56210, AT4G20460, AT1G35920, AT1G61065, AT1G07050, PERK8, ST4A, AT5G02870,
XIB, HAT22, AT2G14700, AT5G53050, PAP2, AT1G60590, AT5G52030, AT2G03270, BAM5, AT3G29170, AT4G25690, AT2G25890, FRUCT5, AT1G56540, AT5G41460, AT1G47950, AT4G13050, AT4G30880, GRF6, AT5G01200, AL3, BBX9, LON2, AT5G65380, AT3G27870,
AT1G24095, ftsh3, AT3G42383, AT3G22136, AT1G35290, MYB95, AT1G68940, AT5G13070, AT1G80290, GATL2, LIF2, AT4G25580, AT5G01260, AT5G11700, AT2G30460, AT5G08695, AT1G61920, AT3G23040, AT5G12010, AT3G48980, SZF1, WRKY23, AT3G29647, AT5G19110, GH3.1,
PMEI5, CLC-F, AT1G15190, AT3G45120, AT1G24130, MBD7, MGT7, AT2G18969, PHV, AT4G08351, AT2G39710, AT1G64870, BZIP49, Tic20-II, AT2G46200, PYL11, AT3G59020, SKU5, ATTPS6, AT1G16740, AT3G25610, AT1G55240, AT1G74220, RPT2, BBX12,
KAT3, FUT4, NAC047, AT5G29210, IRX15-L, AT4G23950, MRL1, ANAC026, AT5G48060, SKIP2, AT5G08540, AT1G16180, AT5G40600, CSN5A, MEE16, IRT2, AT4G21970, AT5G24830, AT1G03440, AKN2, AT4G19410, AT1G49610, RD21B, AT1G03150, AT4G17540,
SMO2-1, NCED5, AT2G23755, MIR828, CLC-A, PAR2, scpl33, AT2G17540, NIG, TCP15, AT4G01270, MEF22, AT3G13310, PKp3, RSH3, AT1G47910, ENOC, AT5G55980, MEE15, ABCG7, GOX3, AT5G14430, CYP709B2, SCAB1, AT3G17520,
AT5G01740, AT3G22450, RR13, NUP155, AT3G17020, ATB BETA, NPH3, RMA3, AT2G44500, PUB9, XTH7, FAR8, AT1G29290, RABA1f, AT1G20040, EPC1, AT2G28671, AT2G09820, SHV3, AT3G30416, AT2G15300, MSRB6, AT1G21370, AT4G12530, AT4G14980,
TRFL5, PHR1, AT1G19230, AT1G11990, WLIM2a, GR-RBP1, ANT, EMB2763, CRR2, FRB1, AT3G52440, AT4G24060, AT5G22970, CIPK25, AT2G42190, AT4G30490, AT1G29120, AT2G46535, AT1G35820, TAA1, BRXL1, AT2G09862, AT1G62045, MYB56, GRP2,
AT1G02575, AT4G39756, AT5G51520, AT4G08230, P5CS2, PIP5K3, AT1G17680, AT3G54120, AT5G37670, AT3G03330, AT1G72530, GIP1, LCR66, SAMC1, AT1G67856, AT4G29270, AT1G27330, AIG2, AT1G78640, AT4G11540, NFU1, AT1G28180, AT3G56360, AT2G11460, POLA2,
CYCD3;3, AT4G22810, LRP1, AT4G18060, AT1G26450, MEE25, AT5G60350, FBP, AT4G39110, ZPR1, CLE13, AT4G20820, SAF1, STT3A, DAF1, AT5G35923, AT5G26350, AT2G03960, AT1G15330, AT1G74730, RBL5, AT1G11920, AT1G06710, AT1G14642, TBL22,
ACBP2, ALDH7B4, AT1G11270, AT1G07920, AT3G50170, AT4G24200, AT5G62710, AT1G04480, MIR447b, AT5G58680, PWD, AT1G51130, AT3G28350, AT5G62130, AT2G03810, AT1G71865, BGAL14, AT5G08450, AT1G20070, AT4G33490, BGLU44, AT3G31051, AT1G04560, B120, AT5G54020,
AT5G24155, AT3G13594, AT1G03022, AT5G24580, AT5G49790, AT4G38350, BZO1, AT1G31790, ING2, AGO3, PME38, LOX1, AT2G18540, AT5G28470, AT5G63900, AT3G44820, BAM2, APC8, AT1G52430, AT1G04780, AT3G53140, SNRK2.3, ADS1, MIZ1, AT4G12780,
AT1G60700, CYP706A4, AT1G23052, AT5G02740, AT5G66970, IRX12, AT5G46610, FTSH12, AT1G47300, AT1G75460, AT3G42580, AT1G67700, AT1G28570, AT2G05910, KCS10, AT5G65580, AT3G18760, ABCC4, AT3G05220, ATBFRUCT1, AT1G74640, AT1G73940, AT1G52565, PUB22, AT1G22860,
AT3G48210, AT3G15940, AT2G01100, AT5G16700, ABCB17, AT5G56690, HAT9, MKK7, CUC3, AT1G32920, AT1G24230, FRS5, AT4G22214, AT3G15910, AT1G52942, AT3G15970, AT2G41130, TRM22, AT5G50940, AT2G39975, AT3G01345, AT5G10750, HAC5, AT3G13990, NDB2,
AT5G42930, AT3G50640, AT1G17130, HB4, AT3G24840, QSOX2, AT3G19010, AT5G07590, FaTA, AT1G22910, AT4G37420, M10, AGL83, UVI4, AT2G25255, APT3, AT3G14560, AT3G09690, PUM9, AT5G39030, AT4G32295, AT1G69610, AT3G55390, HGO, TPPF,
AT4G36010, AT5G46013, AT1G44180, AT5G49138, AT1G28690, AT3G21320, AT4G33730, AT4G08945, AT1G15610, AT1G33110, AT2G18980, AT3G03341, PYL7, AAE2, AT2G35200, AT5G45990, SAY1, SSI2, AT5G18140, AT4G21902, IDL2, CKX5, AT1G15890, LOG2, PAI2,
AT3G09405, RGA1, CSLD4, AT3G28710, PP2-B15, AT2G16200, AT5G05300, FRA3, AT1G23340, AT5G41110, AT2G42365, WRKY27, SESA3, FLR1, AT3G10815, AT5G66770, AT1G19660, ERF9, AT4G15150, MIR169n, AT5G53740, AT3G48070, AT3G05858, EMB1303, GSTL3,
AT5G01760, OXP1, AT1G15250, SNL4, MEE65, EMB3126, AT5G18130, scpl46, YSL3, MIPS2, AT5G18610, AT2G05133, AT1G54850, AT5G42092, AT4G25800, MAD2, NUDT8, TRM10, AT3G43654, AT4G31640, SWEET16, DGD1, AT1G72250, AT3G11920, AT2G39040,
PG1, AT2G47100, AT3G05560, DREB2A, AT2G38380, AT2G05340, AT4G24860, AT1G76110, AT5G15790, BB, AT3G51090, MYB69, ATARCA, AT3G15800, SMU2, AT5G26190, AT5G59830, AT2G22890, YLS5, AT4G34500, AT5G58160, M17, AT2G28790, AT3G61900, CLE20,
AT5G66330, CCA1, ABCG20, AT4G11375, AT1G64628, AT1G76620, EDA12, SARA1A, PIF3, AT3G03210, GBF4, AT3G01630, AT4G17940, WOX4, AT1G76965, MAMI, HB5, AT4G28703, AT4G13370, AT5G27925, CXE13, AT1G43860, VTC5, AT3G62260, PUB19,
AT5G57080, MYB116, AT4G16770, AT3G51370, AT4G31890, AT4G37409, NAI2, KEG, AT5G21535, AT2G34540, AT5G60966, GAPCP-2, KP1, AT1G04150, TTL1, OVA4, AT5G46170, AT3G28220, AT1G47485, AT2G04290, PIN4, AT3G01490, AT2G44380, TAAC, SETH3,
AT1G64700, PTAC13, ARO1, AT1G65160, AT3G61827, SK20, TCP14, LTP3, FD1, AT5G41380, BRH1, AT1G09470, AT5G05020, AT5G15140, AT3G02960, AT1G32190, MYB63, CYP724A1, PRMT4A, AT1G69650, AT3G07600, CRY3, CPK22, FAB1B, GASA6,
AT1G33160, AT5G22480, AT5G47380, AT1G23510, EXO70B2, ORTHL, AT3G14240, AT5G02860, HHP2, NRPB6A, ERD5, AT1G25422, AT5G18755, AT3G55646, AT3G59110, AT1G28030, AT1G12730, GEA6, AT1G49450, AT4G09170, SEP2, AT4G17800, CYP735A2, AT1G25510, AT5G25990,
AT1G49570, AT1G51210, IQD30, AT1G03340, AT1G21560, AT4G33080, AT5G44950, EXO70D1, AT1G65200, SRS8, AT2G20410, DI21, PLS, AT2G22790, AT4G25150, AT3G49115, AT4G11950, KUP11, MEE12, AT4G05630, AT1G09250, AT5G26330, AT5G38810, AT3G33112, AT5G04780,
AT1G61970, AT5G17350, AT4G11570, AT2G40050, AT3G44704, AT2G45750, CIP7, TXND9, AT1G69570, AT4G12160, HOS3-1, AT5G67290, COL4, ABCG16, AT2G40920, AT4G15980, AT4G36230, AT5G32471, ABCC8, AT2G06380, AT3G50925, PAD2, AT3G15350, SMO1-2, AT5G08270,
EMB2656, DWA2, AT5G39350, TUA6, LCD1, PRK3, RR20, AT4G36515, IGMT5, MYB105, AT3G56720, TRIP-1, AT1G27890, AT1G77010, MYB92, RLP31, TET15, ATA1, AT4G04480, AT1G64020, AT4G23432, LSH9, AT1G18780, AT2G05150, PHT1;9,
HMG1, BAT5, AT1G51400, RE2, AT5G15845, PLDALPHA3, AT5G47610, AT4G30910, AT5G28500, AT5G16010, AT1G77100, AT5G12930, RIN3, SK12, AT1G69526, AT4G18260, AT2G17170, AT3G43430, AT1G20490, ABCG43, AT1G11700, AT4G01915, AT1G07480, EXPA24, GONST3,
GRP20, AT1G79510, AT2G21090, AT5G01380, NSI, AT1G31990, AT3G07440, AT1G77750, AT3G56200, AT1G61230, AT5G52980, AT2G39000, GLP4, AGP27, AT2G13431, CRK11, AT2G46810, UBC9, AT3G11690, AT4G13440, AAT1, SDE3, UGT71C3, AT1G27030, AGL94,
TIP1, AT3G28320, AT3G51660, GLT1, AT2G07070, AT1G73390, AT3G30220, AT3G03400, SWEET11, NodGS, PDX1.1, AT1G77800, AT3G13770, LBD1, AT5G42610, RANGAP1, AT2G21130, BRG1, AT1G06170, AT5G53588, AT5G48550, AT3G58193, MIR172e, AT4G34330, AT5G48110,
AT5G57230, AT4G01090, AT2G04010, MAPKKK14, AT2G47120, AT1G08240, DPA4, CYP94B2, AT1G24657, AT3G43240, RANGAP2, LDOX, MEMB12, CAO, AT5G34841, RALFL2, RBOHA, AT4G29310, PSP, AT2G10050, AT3G17920, NIG1, AT4G21213, AT5G22355, AT3G09680,
AT1G02210, AT1G65140, AT2G14206, AT1G75170, EXPB1, AT5G67430, INVH, AT3G19430, AT5G02340, CUL4, AT5G34849, NAKR2, AT2G35050, AT5G49580, AT1G61610, AT2G42990, AT5G58720, AT1G14200, AT3G20360, PSRP6, BZIP17, SK2, SCRL12, AT1G65180, RIF10,
PFL, GATA9, AT3G60090, AT5G62900, AT2G40120, AT4G13615, AT5G14260, AT2G41890, NF-YA9, AT1G30930, AT5G18200, ASD2, AT1G50040, AT1G05960, PP2-A15, XXT3, AT1G62890, AT1G22320, AHG11, AT4G40030, AT5G14810, AT5G66050, AT1G55175, AT5G36293, HEC3,
AT5G38360, AT3G19530, AT3G21100, AT1G12850, AT3G41979, OBF5, AT4G22470, AT5G66830, AT2G16594, AT1G30720, BRX, AT4G15260, AT1G65875, AT5G23870, AT1G26799, Hop1, AT5G19340, BRL2, At17.1, AT2G43018, AT3G55140, AT1G76550, AT3G50350, PHYB, RAP2.9,
AT2G01920, AT4G30240, THE1, AT5G04460, LGT8, ABCA9, AT5G39880, AT5G50136, AT1G12990, AT2G06220, AT5G19890, AT1G02700, AT5G66530, EDA6, ORP1A, AT3G46430, AT4G26385, AT2G34010, AT5G43520, CYP87A2, AT1G73600, AT3G26612, CYP96A14P, AT1G12805, AT4G39420,
ACHT4, HSL1, AT1G51770, AT1G77746, PPa6, ABCG34, SKS6, AT1G75810, AT1G27930, DOX1, CYCP2;1, CIPK20, AT5G37980, RTFL8, MYB11, BBX27, TUA2, AT5G42140, MES18, SDC, AT3G14250, UBC32, AT1G75590, AT5G63440, AT1G27752,
AT1G05550, AT1G56480, AT3G53400, AT1G30784, AT1G70900, AT3G52610, AT5G47420, IPT7, AT2G46140, SGR9, LEC2, AT5G04970, LIG1, AT2G04050, AT3G19550, AT4G23380, AT1G66480, AT1G07740, AT4G12680, AT3G10100, AT3G07250, WNK4, AT3G03405, AT1G71280, AT3G12930,
AT3G21340, AT5G08340, AT5G47830, AT5G17140, XBAT33, PUM13, MIR156e, ABCG39, AT3G24860, AT5G46295, PGR7, AT3G11490, NRPA1, AT1G35270, MTACP-1, AT4G38825, AT3G19274, PAP19, AT3G20730, AT3G45430, AT2G01275, AT3G04000, AT2G41040, AT1G05660, AT1G64890,
NRT2.5, AT3G17845, AT5G20700, GSL09, ORG1, AT3G57360, AT5G57250, AT4G29710, AT1G62660, AT1G26270, AT3G51760, AT5G40320, CYP702A8, AT1G48090, AT2G37310, TCP10, SAC8, PRP1, SLAH2, AT2G23400, AT5G51380, GASA2, AT4G10070, NIA1, AT4G23760,
AT1G47271, AT3G61680, ZPR4, AT4G39040, AT5G65166, AT3G55190, AT4G29780, URE, AT4G16745, AT1G14120, LCR84, AT5G11500, AT3G42725, AT2G24592, PPC1, AT5G02330, ALDH3H1, ARFB1C, MEE23, AT4G17100, AT4G08910, AT1G64270, MYB112, AT3G62780, AT1G17285,
AT5G58620, AT4G13400, AK-LYS1, SAG101, COBL7, DVL21, LOG9, AT1G31710, CPN20, PIP5K2, CWINV5, AT3G09480, AT4G16195, AT2G24692, AT3G48230, AT3G60965, AT3G50400, AT5G03668, AT1G73620, RAN-1, AT5G40570, AT3G27480, HMG2, TSB2, AT3G31980,
AT5G51150, MSI2, AT3G55680, AT4G03090, MYB77, ATR, CLE17, AT5G59450, ABC4, LEC1, AT5G52800, AT5G39090, AT5G45275, AT5G58980, RABA5E, CER1, AT4G36850, UMAMIT24, AT2G27590, MC8, ARF10, AT1G09010, BME3, ATXR6, LRL1,
GRF8, AT4G08028, AT5G01390, MYB99, AT1G78260, AT5G06330, AT5G51780, AT5G51280, MTP11, AT3G54360, THI1, CGLD27, AT5G50450, AT5G55420, RD22, SGA2, PFA-DSP2, RTFL19, AT3G54250, AT4G36700, AT2G13940, WRKY14, AT3G06520, AT3G06125, CCR2,
LSD1, UMAMIT20, AT2G27229, AT1G21550, AT5G49945, THO1, NAC102, AT3G01270, AT2G24617, AT1G01100, CYP71A24, AT2G45840, NF-YC8, AT1G63210, AT1G45180, CLE8, AT2G35220, SYN2, AT2G41830, CHAL, AT3G08810, AT1G78410, PIP2;5, UBP23, AT2G21640,
AT1G55390, CDC2, AT5G35780, BGLU42, AT2G06045, AT1G71950, AT2G24255, AT1G52211, AT3G62070, AKR4C8, AT3G04550, UBP6, KNU, LP1, AT3G52561, UGT74D1, AT5G12360, ATSYP24, AT5G64780, AT3G05810, AT1G31720, AT3G05470, AT1G54955, CSLA03, AT4G11876,
ZIP1, AT4G36945, AT5G47920, AT5G38670, AT4G22120, AT5G11460, AT3G26430, AT3G44980, AT3G28990, AT5G23680, AT5G08360, XTH16, AT4G24805, AT5G01320, mtLPD2, AT1G23160, AT1G24530, OTLD1, AT3G17250, GH9B5, AT4G03010, NLM1, CEP3, SUR1, DOG1,
AT2G29628, UGT87A2, AT5G49780, AT5G38700, AT4G28940, AT1G20657, NRAMP3, AT2G05690, AT4G38520, AT4G03220, AT5G17700, AT4G25660, AT5G49860, AT5G28295, AT2G34280, AT5G43660, AT3G53600, AT5G07030, NTM1, LCR60, AT3G58050, AT4G39790, AT5G44360, AT1G50820, AT2G39240,
ABCG5, AT2G43660, AT3G17280, AT1G61260, EDA18, SBTI1.1, AT5G20110, SIRANBP, AT1G30030, AT5G33436, AT3G11930, AT5G41761, AT5G61240, AT4G21240, TAF7, AT5G29624, CAT3, AT2G42470, emb1027, MYB24, TOE3, AT4G28890, AGP20, FDM2, AT4G16500,
PIN5, AT3G62529, GUN5, AT3G07720, AT5G21070, AT3G48390, NET1A, NUDT17, EXLB1, MAC3B, AT1G15175, AT5G51540, EDA40, CLC-D, AT1G70200, AT2G02440, RDR6, ATCSLB05, KRP6, CRK1, GolS10, AT2G42560, AT1G80020, CYP706A3, AT3G10810,
ARI15, CSLG3, AT5G02220, AT3G60910, AT3G50030, AT5G48675, BCAT4, ADK, AT5G22400, EMB1030, AT4G09120, CRC, AT3G42160, sks10, AT2G42360, AT3G63210, AT2G25510, BAM7, AT3G28650, RLP26, AT4G09830, AT2G45360, AT5G23610, AT2G31110, AT2G43460,
AT2G11405, AT3G45530, PFK7, AT1G72860, DWF5, AT5G06660, AT2G28460, AT1G24480, AT5G26090, APRL6, AT4G27885, AT1G35840, PUM5, AT2G26200, GSTF3, AT3G63003, MRPL11, SERAT1;1, RCA, JAZ10, IQD22, AT3G53840, LHCB3, AT1G66940, AT2G04690,
PGSIP6, WIP2, AT2G19710, SP1L4, AT2G17590, SK4, AT1G32890, ESK1, AT1G77820, SUS3, AT5G34860, AT3G28695, AT1G05894, AT2G42040, AMSH3, AT3G52605, EMB2279, AT5G52050, AT3G20690, CYP72A14, AT4G32480, GDU5, AT1G49580, AT4G03810, AT4G38490,
AT4G33620, WRKY56, AT4G02180, AT1G61850, AT3G51750, AT1G63300, AT5G20950, AT2G39420, PLA-I{gamma}1, AT5G65370, AT1G50660, AT4G39560, COBL8, HAC12, AT3G49710, AT5G35205, AT1G12845, AT1G48200, smB, AT4G13270, D27, AT1G53290, AT1G21800, AT4G22592, AT3G51560,
AT4G08370, AT1G35535, AT1G55590, AT1G62030, AT3G24927, ACA10, SRS7, PLL2, RVE2, IAA18, AT1G55750, AT5G49170, AL6, AT1G14490, AOAT2, AT1G24000, AT3G11000, FEI1, AT3G47850, AT2G05985, AT4G32430, AT1G78070, SDR3, SRS4, AT4G04410,
GAUT4, AHL19, AT5G04885, AT2G03360, AT1G33420, AT5G61890, AT3G07140, AT4G39960, PRA1.E, AT5G54365, AT2G35810, AGP5, AT5G32060, AT5G10730, TPS04, AT1G49500, AT4G29560, EXO70H3, AT3G21140, AT3G21791, ENODL8, AtLEA4-1, PnsB5, AT5G22760, AT4G18680,
AGL19, PKR2, BEE1, AT3G55650, AT1G09510, AT1G34580, AT5G26015, RALFL21, AT5G50360, AT4G22190, BGLU11, AT3G32112, MYB94, AT5G25754, AT3G16330, SDP6, LpxA, AT4G24790, AT3G63450, AT4G23680, AT3G22104, AT1G73210, BTI2, AT5G12240, ABCB14,
AT1G15930, AT2G02890, AT2G01900, AT1G61170, AT1G21830, AT1G59970, EMB3012, AT4G06676, AT5G37990, scpl10, AT5G12450, AT1G14470, GCL2, AT1G06420, AT5G56100, CHAT, AT3G05770, AT3G51190, AT5G66780, AT1G52710, MSH7, NIA2, AT1G06149, AT2G36220, AT2G02960,
AT5G36960, AT2G15240, AT2G25500, AT3G32320, CuAO1, AT1G75050, AT2G20724, DIC2, BETAG4, AT3G08910, AT5G56980, AT3G42181, AT3G09590, MYB3R-5, PAD4, AT1G61390, AT3G06995, AT3G08660, AT1G52840, SHM4, AT2G18110, AT2G37420, AT5G11310, CYP94B1, AO1

Transcription factor: BIM2 (AT1G69010)
